# Deoxyribonucleases i (DNASE-I)

Organism: Drosophila melanogaster
Source: FlyBase gene groups

Members (2):
- Dcr-1 (Dicer-1)
- Dcr-2 (Dicer-2)

Identifier: FBgg0001460
Parent terms: subgroup of Dna endonucleases (EDNASE)
